Organism: Homo sapiens
Source: Harmonizome dataset GeneRIF Biological Term Annotations
Set type: biological term
Association: gene-biological term associations from literature-supported statements describing functions of genes
Measurement: association by literature curation

Genes (106):
B3GALT6 HMGA1 ILK NFKB1 THBS1 FDCSP HLA-DRB4 MIR18B MMP21 TGFBR2 MMP26 EBAG9 KLF2 F2R SNRNP70 COL1A1 RXFP1 EDN1 SPHK1 KLF15 TNFSF13 FLNA COL3A1 NF1 ITGA1
SDC2 MMP2 COL16A1 TGM3 MRC2 TNFSF13B AGT CYGB ALDH18A1 PTPN22 PRELP ITGB1 COL9A2 FBN1 CCN1 IL15 PRKCD AKT1 NGFR NOS2 COL8A2 MCAM TGFBR1 ACVRL1 CCN4
GH1 DCN CCN2 CYP3A5 HMGA2 ACE RLN2 MAPK1 CCN3 CEBPB HSPG2 MAPK3 MMP13 TRB IL6 MMP1 ITGAM CHRDL2 KCNK2 IDH2 FBLN1 TM4SF1 CD44 IGF1 S1PR1
PLOD3 MMP9 TGFB1 AMELX KIT TSHR TIMP3 PCOLCE PTK2 B2M CRTAP SGK1 FN1 PRF1 TGFB2 MUC1 GJA1 DUSP1 ELN IDH1 TIMP1 MIR137 IGFBP6 TIMP2 FGF16
VDAC1 RIN2 HGF AHNAK IGF2 TG

Set: connective
